# dna catabolic process, endonucleolytic

Organism: Homo sapiens
Source: Harmonizome dataset GO Biological Process Annotations 2015
Set type: biological process

The chemical reactions and pathways resulting in the breakdown of DNA, involving the hydrolysis of internal 3',5'-phosphodiester bonds in one or two strands of deoxyribonucleotides. (Gene Ontology, GO_0000737)

Genes (58):
ALKBH1 ERCC5 AIFM1 DNASE1L3 HMGB1 SETMAR DNASE1L1 HMGB2 DNA2 APLF DNASE2 ENDOV RAD51C FOXL2 ENDOG CECR2 DNASE2B ERCC1 DFFB MBD4 NEIL3 MUS81 APEX2 EXOG CYCS
ERCC4 DFFA APEX1 FEN1 MRE11 RAD50 SMUG1 DNASE1 KPNA1 NEIL2 NEIL1 DICER1 HMGA2 SPO11 RPS3 ZRANB3 GEN1 DCLRE1C SLX4 CASP3 TATDN2 DNASE1L2 TATDN3 KPNB1 RBBP8
EXO1 NTHL1 XRCC3 TATDN1 OGG1 FBH1 H1-0 FAN1

Link: http://amigo.geneontology.org/amigo/term/GO:0000737
